Organism: Gallus gallus
Source: miEAA, miRBase Seed family mature

microRNAs (1):
gga-miR-1714

microRNA set: CUAGUAG
